Set: abnormal reticulocyte cell number
Species: Mus musculus (genes given as human orthologs)
Database: Harmonizome dataset MPO Gene-Phenotype Associations
Description: altered number of immature (nucleated) erythrocytes (Mammalian Phenotype Ontology, MP_0011913)
Link: http://www.informatics.jax.org/searches/Phat.cgi?id=MP:0011913
Set type: phenotype
Association: gene-phenotype associations from phenotyping studies of knockout mice
Measurement: association by various assays depending on phenotype

Genes (71):
TTC7A, ADD1, ATAD5, MIR451A, NFE2L2, HYAL2, RASA3, AHSP, PKLR, NPM1, PRKAG1, ANK1, MAN2A1, SPTB, IKZF1, SLC4A1, FECH, SPTA1, UROS, HK1, MCM4, BNIP3L, SLC11A2, EPB41, HBA1,
DMTN, PFKM, PRDX2, MYB, CBFA2T3, E2F4, KLF3, FOXO3, CD59, EXOC6, FLVCR1, MGAT2, NCKAP1L, PURA, SLC4A4, MYO1E, ATP4A, SMAP1, ULK1, LGMN, MIR144, GPRC5C, CD47, LIG1, TSPAN33,
KEL, EPB42, RHBDF1, ABCG5, SGPL1, SLC20A1, PRKG1, LDHA, ZFPM1, DCK, STEAP3, CDK5RAP2, LCAT, TIPARP, PRKAA1, ITGB3, ADD2, PRDX1, KITLG, LAMA4, GPI
